Organism: Homo sapiens
Source: ChEA3 tissue library, muscle
Content: genes co-expressed with the factor in samples of this tissue

Co-expressed genes (300):
HNRNPDL TFAM ZRANB2 ANP32E TMPO PPIG RBBP4 XPO1 SIKE1 U2SURP NOL11 LRRC40 SRSF3 RAD21 LARS1 FIGNL1 SMARCAD1 SASS6 XRCC5 SMC2 IQCB1 USP1 NUDT21 DNA2 SET
SUPT16H NDC1 NUCKS1 CBX3 CEBPZ MSH2 SF3B1 METAP2 HDAC2 SMC3 SRSF7 CCT8 ZNF24 PRPF38A HNRNPR SRSF1 RFC4 TRUB1 NOL8 SMC4 DBF4 DEK TOPBP1 ARMCX5 ABCE1
EZH2 RPL5 CCDC138 CDC23 NUP107 PAICS MATR3 PAXBP1 CDCA7 LMNB1 CSE1L MIS12 SRSF10 MARCHF7 SRSF11 RPS7 WDR75 PRIM1 UBXN4 SP9 MSH6 MCM6 GTF3C4 BUB3 ZNF184
ILF2 RPL12P38 SRSF6 NOLC1 FANCL CCT6A POT1 PMS1 RRP1B TIPRL RBM12 NRAS DSCC1 PSMA4 FUBP1 TCERG1 EIF3E CNOT6 RPS3A DHX15 BCLAF1 RAD51AP1 GTF3C3 PPP1R8 MCM7
BCCIP ZBTB33 DSN1 COIL SUMO2 SYNCRIP HNRNPA1 KIF15 OLA1 HNRNPK PNN CWC22 POLD3 DHX9 NUP205 MYBL2 CENPU SERBP1 GLMN POLR1F PRPSAP2 FBXO5 PRP4K NASP SUZ12
NCAPH ING3 RBBP8 CDC7 PUS7 KPNB1 HMGN1 EML4 ARHGAP19 PHF6 ZMYM1 ATAD2 SRP9 COMMD2 THOC2 GMPS SUV39H2 XPO5 RPL26 FMR1 NUP54 MCIDAS DDX21 KHDRBS1 HNRNPC
XRN2 KIF2C NUP160 TRIT1 SPAG5 RPS27A UBA2 TAF2 SNRNP40 HNRNPA3 TCP1 DCLRE1A GLO1 CPSF6 KDM1A DDX20 RPL7A TOMM20 DDX50 CNOT9 NUCLEOLIN CTDSPL2 WDR3 HNRNPH1 KIF11
NEMP1 HMGXB4 PRPF40A BLM RBM26 ORC1 AASDHPPT EXOSC9 HMGB1 RPL6 RAD54B MCM4 SRP72 ZNF286A ZC3H15 PRELID3B HAT1 ZNF22 SUMO1 CEP57 PRPF38B FAR1 NCAPG PLK4 NCAPD3
HMGN2 CCT4 CPSF3 CENPA PHF14 HEY1 NUSAP1 GABPA SHLD2 SGO2 CYP4F32P RPS24 CIP2A SKA2 DEPDC1 CGGBP1 DDX46 POLE2 PCNA PTBP3 POLR2B CDCA8 PPP4R2 PSRC1 RASGEF1C
TIA1 ILF3 UTP23 SMC5 HEATR1 NSMCE4A MCM10 INTS8 TOP2A YTHDF2 CCNT2 UBE2T RPL7L1 BUB1B SKP2 CPAP TMEM209 ZNF354A CDK1 DNAJC8 NUF2 EPRS1 UBE2K KIAA1586 ZWINT
SUB1 RPL4 RAD54L ZNF260 TICRR NONO EME1 RFC3 AGPS SSB MTHFD2 SMAD5 SDAD1 GPBP1 FAM76B VRK1 SNX4 PMPCB TPR GATC RPL12 DNMT1 CYRIB TTK NCAPG2
YEATS4 RPL7 CDC6 NCAPD2 DEPDC1B CEP290 FNBP1L EIF3M TTLL4 SMARCA5 CKAP2 DDX12P ZUP1 GMNN RCC2 TPX2 CENPE RFC1 GINS2 DESI2 SMARCC1 MIER3 PRPF39 FANCI SP3

Transcription factor: ZNF146 (zinc finger protein 146)
